Gene list: Nicotinate D-ribonucleoside
Species: Homo sapiens
Database: Harmonizome dataset HMDB Metabolites of Enzymes
Link: http://www.hmdb.ca/metabolites/HMDB06809
Set type: metabolite
Association: protein-metabolite associations by manual literature curation
Measurement: association by literature curation

Genes (10):
- NMRK1 (nicotinamide riboside kinase 1)
- NMRK2 (nicotinamide riboside kinase 2)
- NT5C (5', 3'-nucleotidase, cytosolic)
- NT5C1A (5'-nucleotidase, cytosolic IA)
- NT5C1B (5'-nucleotidase, cytosolic IB)
- NT5C2 (5'-nucleotidase, cytosolic II)
- NT5C3A (5'-nucleotidase, cytosolic IIIA)
- NT5E (5'-nucleotidase ecto)
- NT5M (5',3'-nucleotidase, mitochondrial)
- PNP (purine nucleoside phosphorylase)
